# producing

Organism: Homo sapiens
Source: Harmonizome dataset GeneRIF Biological Term Annotations
Set type: biological term
Association: gene-biological term associations from literature-supported statements describing functions of genes
Measurement: association by literature curation

Genes (188):
SPP1, IL13, MAPK8, TYMP, ADM, GATM, MBL2, TLR2, SLC44A2, PRF1, SMURF1, DPP4, TNFSF10, VAV2, DNASE1L1, INS, DYNC1H1, IL1B, ERBB2, NOX5, CHEK2, MIR146A, RHOA, SHBG, KITLG,
NEUROD1, IL6, MIF, APP, RB1, TERC, SCN5A, SLC2A1, GPR17, RNASEH1, CAPN2, TLR7, KCND2, COL18A1, XBP1, CTCF, CTSV, APOB, PRKAR2B, CCL2, SOX7, NOX3, FBLN5, STAT1, EDN1,
AICDA, TRG, CD8A, PENK, IL10, PLA2G7, SERPINA1, CADM1, HPR, TP53, ERVK-7, RIGI, SCN4A, CCL22, CSF2, CYP2D6, C3, PLD1, OPA1, ZFHX3, POLK, ELN, NPY, CARD8, INSR,
MRGPRD, AFP, ABL1, TGM2, S100A6, F8, MAPT, ABCC8, FOXP3, HGF, NOS2, F9, GABRG2, EYA1, ADAMTS13, TGFB1, SERPINE1, AHSG, POU1F1, IL4, B3GALNT2, ABCC1, SLC6A8, KCNJ5, IFNL1,
SOX17, CD4, CLIP1, P2RY6, PTGS2, IFNG, CD46, BCR, GP6, MUC16, VWF, HP, NOX1, CGAS, PRNP, F10, RNF31, KCNH2, GLRA1, IL32, NLRP3, ANXA5, IL21, TNFSF13, SOD1,
IL33, PROP1, CRYBB2, LGALS3, CXCL8, IL22, IRS1, MYC, PTHLH, RGS14, PIK3CB, RLN2, IGF1, CGB3, CEP135, MR1, TRPM7, SOD3, PAFAH1B1, CYBA, DEFB4A, TSLP, TNF, PRMT7, CD1D,
CFI, SDHB, CYP1A1, MUSK, AKT1, CFH, SECISBP2, CACNA1A, DGKZ, GEM, NR3C1, RAG2, IL2, MAPK14, LHCGR, ABCC2, PLD2, RHD, IL33R, GSTA5, HLA-DRB1, IL9, RUNX1, IAPP, BDNF,
PRKAG2, RAG1, IL1A, PRKAR1A, IL17A, F2, NTRK2, KCNIP3, CSF3, CTTN, NOS3, IL23A, ADIPOQ
